SYT6 (Homo sapiens): relations recorded in MSigDB transcription factor motif sets

SYT6 has its expression controlled by ARNT; ATF2; E2F1; EGR1; EGR2; EGR3; FOXD3; FOXF2; FOXI1; FOXJ1; FOXJ2; FOXL1; FOXO1; FOXO3; FOXO4; HNF4A; LEF1; MAX; MYC; MYOD1; MYOG; NFIL3; NR3C1; ONECUT1; OR5I1.
SYT6 has its expression controlled by PAX2; PAX4; POU2F1; PPARG; REPIN1; REST; RFX1; SP1; STAT1; TCF12; TCF3; TEF; TFAP4; TFCP2; TFDP1; UBP1.